Organism: Homo sapiens
Source: Harmonizome dataset Pathway Commons Protein-Protein Interactions
Set type: interacting protein
Association: protein-protein associations from low-throughput or high-throughput protein-protein interaction data
Measurement: association by data aggregation

Genes (12):
APP, BET1, BMPR1B, FMO1, GOSR1, GOSR2, SEC22B, SMAD4, SMAD7, SMURF1, STX5, UBC

Gene list: SASH3
SAM and SH3 domain containing 3. The protein encoded by this gene contains a Src homology-3 (SH3) domain and a sterile alpha motif (SAM), both of which are found in proteins involved in cell signaling. This protein may function as a signaling adapter protein in lymphocytes.[provided by RefSeq, Sep 2009] (NCBI Entrez Gene Database, 54440)
Link: http://www.ncbi.nlm.nih.gov/gene/54440
